Organism: Homo sapiens
Source: miEAA, miRPathDB GO Molecular function mature

microRNAs (11):
- hsa-miR-193b-3p
- hsa-miR-133b
- hsa-miR-138-5p
- hsa-miR-100-5p
- hsa-miR-22-3p
- hsa-miR-126-3p
- hsa-miR-324-3p
- hsa-miR-6809-5p
- hsa-miR-34a-5p
- hsa-miR-182-5p
- hsa-miR-27a-5p

microRNA set: endodeoxyribonuclease activity
